Pathway: pyruvate fermentation to (S)-lactate
Species: Homo sapiens
Database: Biocyc, Enrichment Map gene sets
Identifier: PWY-5481

Genes (3):
- LDHA (lactate dehydrogenase A)
- LDHB (lactate dehydrogenase B)
- LDHC (lactate dehydrogenase C)
